Gene list: camk2a
Species: Homo sapiens
Database: Harmonizome dataset GeneRIF Biological Term Annotations
Description: calcium/calmodulin-dependent protein kinase II alpha. The product of this gene belongs to the serine/threonine protein kinases family, and to the Ca(2+)/calmodulin-dependent protein kinases subfamily. Calcium signaling is crucial for several aspects of plasticity at glutamatergic synapses. This calcium calmodulin-dependent protein kinase is composed of four different chains: alpha, beta, gamma, and delta. The alpha chain encoded by this gene is required for hippocampal long-term potentiation (LTP) and spatial learning. In addition to its calcium-calmodulin (CaM)-dependent activity, this protein can undergo autophosphorylation, resulting in CaM-independent activity. Two transcript variants encoding distinct isoforms have been identified for this gene. [provided by RefSeq, Nov 2008] (NCBI Entrez Gene Database, 815)
Set type: biological term
Association: gene-biological term associations from literature-supported statements describing functions of genes
Measurement: association by literature curation

Genes (2):
CAMK2A, TCOF1
